# positive regulation of translational initiation in response to starvation

Organism: Dictyostelium discoideum
Source: Gene Ontology annotations
Aspect: biological process
Evidence codes: ISS sequence or structural similarity

Any process that activates or increases the frequency, rate or extent of translation initiation, as a result of deprivation of nourishment.

Genes annotated directly (1):
- DDB_G0279487 (GCN1-like protein): involved in, ISS

Identifier: GO:0071264
Synonyms: positive regulation of translational initiation in response to nutrient starvation; up regulation of translation initiation in response to starvation; up-regulation of translation initiation in response to starvation; upregulation of translation initiation in response to starvation
Parent terms: is a positive regulation of translation in response to stress; is a positive regulation of translational initiation in response to stress; is a regulation of translational initiation in response to starvation
